Transcription factor: DBP (D-box binding PAR bZIP transcription factor)
Species: Homo sapiens
Database: ChEA3 tissue library, ovary
Content: genes co-expressed with the factor in samples of this tissue

Co-expressed genes (300):
ATP2A3 MAPK9 SCAND3 EHMT1 RENBP FCGR2A ZC3H12D ZNF75A BICRA CCDC88B TKFC CCDC88C VEGFB PSD4 HES7 AKNA C19orf48P NOP56 DACT3 PTPRCAP CDK18 CTC1 D2HGDH NLRC3 ADCY9
MAP4K1 CDC5L S1PR3 DERL3 NFKBIB ICOSLG GIMAP1 CSKMT SYNE3 CORO1A CYBC1 ITGAL LRRC25 RAD9A CSAD UBAP2L HAGH STAB1 PNPLA7 MRNIP TYMP SLC67A1 AC016739.2 BRD1 KLHL6
ST3GAL2 TNFRSF14 CST3 ARHGEF10L KMT2B SDF2L1 WDR74 ZAP70 PRKD2 RNPEPL1 GRK2 LAX1 IGHV1-46 HNRNPA1L3 CD79A SEPTIN1 TMEM107 TRAPPC9 CIAO3 INTS11 IGHG2 LRP3 GRAP LMF1 MPND
GUK1 SASH3 RASAL3 WFS1 GATD1 RP11-475C16.1 CPNE5 NOTCH1 HBA1 TBC1D22A PLXNB2 ARHGAP45 LRRC32 ITGB7 IL10RA CSK PEPD TECPR1 CCL21 FCGRT NFATC1 IKBKE JAK3 STAT5A SACK1F
RPSAP36 PTK2B SLCO2B1 SETD1B TMC8 COPE C1QC MZB1 BRI3 SIGLEC1 CSF1R GAK MYO1G NGFR ADAMTSL2 GCDH HDAC10 NAPSB SYTL1 SLC43A2 GGT5 H2BP1 CHFR NPEPL1 NRROS
CD4 VMAC APOE IGKV1-39 ARHGAP30 ANO9 TBC1D17 DNASE1L3 CCDC142 SPIB STOML1 TENT5C CORO1B SLC22A20P IL21R VPS51 ITGB2 CCR6 WDR13 AHDC1 IGHG3 SPACA7 GATD3 ACP5 KCNJ11
CD48 CTC-479C5.12 TRIM73 TMC5 SHANK3 LRP5 PRR12 TMEM140 IKZF1 RNF44 RP5-877J2.1 RNH1 AC127070.1 TMEM127 TYROBP NLRC5 MAU2 TRABD TAS1R3 ADGRA2 TBC1D10C RBM38 FBLN2 LLGL2 CHST12
LRP1 IGSF9 PARP10 TNK2 AP1M1 NCKAP1L FZR1 RXRA WDFY4 MMP9 SLC12A7 LTBP3 OBSCN HEMK1 PECAM1 CLMN BCAS4 CXXC1 MED16 FAAP20 STARD10 FCSK CTDSP1 IGLL5 LCK
WNT4 PLXND1 HIF3A MTG2 TAF1D CCL19 AC016708.2 CCAR1 TRAPPC5 ADCY7 TLE5 TRBC1 NOL4L DOCK8 HDAC5 KDM2B DIPK2B CORO7 CYP27A1 SBF1 ZBTB45 HVCN1 VWF CBFA2T3 LIMD1
HLA-H DGKA RMND5B IGKV3D-15 STK11 UVSSA FBXO44 PIGL CAMTA2 TBXA2R ING5 OR2I1 ZNF746 LINC02898 P2RX4 FBXL14 KIAA2013 DOCK6 ECI1 NOTCH4 MEF2D MXD4 PLA2G6 AMPD3 ABCC10
NKAP GGA2 GGA1 MEGF6 PTP4A3 IGHG1 EFCAB12 ABTB1 MIB2 SLC7A10 ACAP1 VWA1 TRIM41 MAN1C1 TPCN2 S1PR4 USF2 RAI1 IGHV4-59 MLYCD FUT1 TMEM175 RASA4 VDAC1P8 PSMB10
WASH6P CIMAP1B LENG9 IRF8 ATP13A2 SLC15A3 MYO15B KLHDC4 LRFN3 HINT3 IFFO1 LPAR2 GMIP PLA2G2D CD37 COMT RAB43 CHIT1 MLLT6 DPY19L2P2 SH3TC1 MDS2 CTBP1 SYNE4 MTG1
